# monoatomic cation transport

Organism: Schizosaccharomyces pombe
Source: Gene Ontology annotations
Aspect: biological process
Evidence codes: IBA biological aspect of ancestor; IEA electronic annotation

The directed movement of a monoatomic cation, into, out of or within a cell, or between cells, by means of some agent such as a transporter or pore. Monatomic cations (also called simple cations) are positively charged ions consisting of exactly one atom.

Genes annotated directly (1):
- SPOM_SPAC3A12.06C (sodium/calcium exchanger): involved in, IBA

Genes annotated directly: involved in, IEA (13):
- ccc2 (Cu(2+) transporting ATPase Ccc2)
- cis4 (Golgi zinc importer, CDF family, Cis4)
- cta3 (P-type calcium transport ATPase Cta3)
- kha1 (potassium ion/proton antiporter Kha1)
- mmt1 (mitochondrial iron ion transporter)
- nhe1 (plasma membrane/prospore membrane sodium ion/proton antiporter Nhe1/Sod2)
- sod22 (plasma membrane sodium ion/proton antiporter Sod22)
- SPOM_SPAC15A10.06 (CPA1 sodium ion/proton antiporter)
- sst1 (calcium permease)
- trk1 (plasma membrane potassium ion transmembrane transporter Trk1)
- trk2 (plasma membrane potassium ion transmembrane transporter Trk2)
- vcx1 (CaCA proton/calcium exchanger)
- zhf1 (ER zinc importer, CDF family, Zhf1)

Further genes annotated to more specific terms (108):
- fip1 (Fe permease Fip1)
- vma9 (V-type ATPase V0 subunit e)
- bxi1 (BAX inhibitor family protein Bxi1)
- cob1 (cytochrome b, Cob1 (predicted))
- frp1 (Fe(3+)-chelate reductase Frp1)
- cox1 (cytochrome oxidase subunit 1)
- qcr6 (ubiquinol-cytochrome-c reductase complex subunit 8)
- pmc1 (P2 type calcium transporting P-type ATPase Pmc1)
- SPOM_SPCC1672.11C (P-type ATPase P5 type)
- cox8 (cytochrome c oxidase subunit VIII)
- mrs2 (magnesium ion transporter Mrs2)
- mam301 (protein Mam30)
- atp2 (F1F0 ATP synthase subunit beta)
- nic1 (plasma membrane NiCoT heavy metal ion transmembrane transporter Nic1)
- pma1 (P3-type proton ATPase Pma1)
- pmr1 (P-type calcium transport ATPase Pmr1)
- ght8 (hexose transporter Ght8)
- msy1 (MS ion channel protein 1)
- vhc1 (vacuolar membrane cation-chloride cotransporter Vhc1)
- SPOM_SPBC27B12.12C (CorA family magnesium ion transporter)
- atp1 (F1F0 ATP synthase subunit alpha)
- vma3 (V-type ATPase V0 subunit c (proteolipid subunit))
- ctr6 (Cu transporter Ctr6)
- vph1 (V-type ATPase V0 subunit a)
- vma13 (V-type ATPase V1 subunit H)
- cox6 (cytochrome c oxidase subunit VI)
- SPOM_SPAC977.14C (aldo-keto reductase family protein)
- vma2 (H(+)-transporting V1 sector ATPase subunit B)
- atp18 (F0-ATPase subunit J)
- atp4 (F0-ATPase subunit atp4)
- pcl1 (Fe(2+) transporter Pcl1)
- SPOM_SPBC1652.02 (APC amino acid transporter)
- atp9 (ATP synthase F0 subunit 9)
- gdt2 (GDT1-like protein)
- atp20 (F0-ATPase subunit G)
- str1 (siderophore-Fe(3+) transporter Str1)
- ght6 (plasma membrane glucose/fructose:proton symporter Ght6)
- SPOM_SPBC1703.13C (inorganic phosphate transporter)
- qcr10 (ubiquinol-cytochrome-c reductase complex subunit Qcr10)
- pdt1 (Nramp family Mn(2+) transporter)
- abc3 (multi drug resistance-associated protein abc3)
- atp7 (F0-ATPase subunit D)
- cox9 (cytochrome c oxidase subunit VIIa)
- msy2 (MS ion channel protein 2)
- ght5 (plasma membrane high-affinity glucose/fructose:proton symporter Ght5)
- ctr5 (Cu transporter complex subunit Ctr5)
- cox3 (cytochrome oxidase subunit 3)
- hmt1 (vacuolar phytochelatin and glutathione S-conjugate ABC family transmembrane transporter Hmt1)
- vma16 (V-type ATPase V0 subunit c'')
- ght4 (hexose transporter Ght4)
- SPOM_SPAC2F3.18C (ribonuclease kappa-like protein)
- atm1 (ABC family Fe transporter Atm1)
- SPOM_SPCC18.02 (transporter)
- ght1 (plasma membrane high-affinity glucose:proton symporter Ght1)
- bsd1 (heavy metal ion homeostasis protein)
- ght2 (plasma membrane glucose/fructose:proton symporter Ght2)
- zip3 (ZIP zinc transporter 1)
- shu1 (protein Shu1)
- cch1 (calcium channel protein Cch1)
- cox4 (cytochrome c oxidase subunit IV)
- cox13 (cytochrome c oxidase subunit VIa)
- vma11 (V-type ATPase V0 proteolipid subunit vma11)
- vht1 (plasma membrane vitamin H transmembrane transporter Vht1)
- vma1 (V-type ATPase V1 domain-containing subunit A)
- zrg17 (Zn(2+) transporter Zrg17)
- frp2 (ferric-chelate reductase Frp2)
- pkd2 (plasma membrane TRP-like calcium ion channel Pkd2)
- ctr4 (Cu(2+) transporter complex subunit Ctr4)
- gdt1 (GDT1-like protein)
- qcr2 (ubiquinol-cytochrome-c reductase complex core protein Qcr2)
- fet4 (iron/zinc ion transporter)
- vma4 (V-type ATPase V1 subunit E)
- mnr2 (vacuolar CorA family magnesium ion transmembrane transporter Mnr2)
- SPOM_SPAC23H3.12C (hydrogen/potassium transport protein)
- vma8 (V-type ATPase V1 subunit D)
- vma10 (V-type ATPase V1 domain subunit G)
- yam8 (plasma membrane stretch-activated calcium ion channel Yam8)
- osr2 (potassium channel subunit)
- cox2 (cytochrome oxidase subunit 2)
- str2 (siderophore-Fe(3+) transporter Str2)
- mme1 (ATP-Mg/Pi carrier protein)
- vma6 (V-type ATPase V0 subunit d)
- SPOM_SPAC4G8.08 (mitochondrial iron ion transporter)
- atp8 (ATP synthase F0 subunit 8)
- rip1 (ubiquinol--cytochrome-c reductase catalytic subunit Rip1)
- tim11 (F0-ATPase subunit E)
- trp1322 (TRP-like ion channel protein)
- atp6 (ATP synthase F0 subunit 6)
- qcr7 (ubiquinol-cytochrome-c reductase complex subunit 6)
- fio1 (Fe transporter/Cu oxidase Fio1)
- cox12 (cytochrome c oxidase subunit VIb)
- SPOM_SPAC24H6.13 (Ca(2+) transporter)
- zrt1 (high-affinity Zn(2+) transporter Zrt1)
- vma5 (V-type ATPase V1 subunit C)
- SPOM_SPAC1B3.15C (vitamin H transporter)
- cox7 (cytochrome c oxidase subunit VII Cox7)
- rsn1 (Ca(2+) transporter Rsn1)
- vma7 (V-type ATPase V1 subunit F)
- mfc1 (transporter mfc1)
- meu29 (protein meu29)
- SPOM_SPAC2G11.09 (Ca(2+) transporter)
- zip2 (zinc transporter)
- pma2 (P3-type proton ATPase Pma2)
- cox5 (cytochrome c oxidase subunit V)
- cyt1 (cytochrome c1 Cyt1)
- ght3 (plasma membrane gluconate:proton symporter Ght3)
- str3 (siderophore-Fe(3+) transporter Str3)
- mrs3 (mitochondrial iron ion transporter)

Identifier: GO:0006812
Parent terms: is a monoatomic ion transport
Child terms with annotated genes: metal ion transport (63); monoatomic cation transmembrane transport (117)
